# Daxx (Fas death domain-associated protein)

Organism: Mus musculus
Source: ChIP-Atlas target genes
Method: ChIP-seq peaks within 1 kb of the transcription start site, averaged over public experiments; at most 1,000 genes are listed

Genes ranked by mean peak score (204):
Lamp1, Amdhd2, Mfsd1, Washc2, Atp6v0b, Dvl2, Dpp7, Bax, Ilf3, Clcn7, Zfp292, Retreg2, Cnppd1, Zmym6, Osgep, Apex1, Hexa, Cdk4, Mcoln1, Gba1, Igf2r, Zbtb40, Vps11, Mthfr, Clcn6,
Sumf1, Rad9a, Ube2b, Rpusd4, Sir2l1, Commd9, Lztfl1, Kdm4c, Sgo1, Neurl2, Ctsa, Hps1, Slc36a1, Srsf2, Mfsd11, Vps33a, Hoxc13, Ap5z1, Atxn3, Tomt, Lamtor1, Hnrnph2, Gla, Atp6v0d1, Nup188,
Dolk, Atp6v1h, Spns1, Rnasek, Sgta, Atp6v1c1, Dnajc13, Hoxa7, Wdr81, Snrpa, BC024978, Trmo, Pip4p1, Stmn1, Orai2, Tpp1, Rcbtb1, Ankrd12, Uvrag, Med28, Zfp507, Sspn, Dyrk1b, Thrap3, Il1r2,
Sppl3, Dhx35, Rmc1, Zzz3, Trpm7, Tnpo2, Marchf8, Cds2, Rmnd1, Dcph1, Knl1, Sfi1, Commd8, Ube2q1, Wwp2, Mtdh, Cln3, Commd4, Ubn1, Glyr1, Aff4, Nagpa, Slc38a7, Erdr1x, Efna3,
Rragc, Camk2d, Fbxo31, Agbl5, Shpk, Ctns, AW549877, Ccnyl1, Snx8, Slc35a5, Atg3, Nudt9, Coa8, Bag5, Fam178b, Prmt5, Cep162, Hps5, Gtf2h1, Vps26a, Sacm1l, BC107364, Nptn, Eif4g1, Polg,
Scamp3, Cuta, Morc2a, Plekhg2, Tcn2, Cd164, Fyco1, Fkbp6, Asmt, Ctsd, B4gat1, Sae1, Zfp207, Stag3, Gpc2, Pepd, Lamtor4, Gns, Akap11, Cops7a, Napa, Wbp4, Elf1, Vac14, Polr3e,
Bloc1s1, Rps29, Ilf2, Gaa, Ccdc107, Arl2, Qtrt1, Git2, Tmc6, Vps50, Urgcp, Spg21, Zfyve26, Rad51b, Wbp2, Lrpprc, Nxf2, Arfgef2, Grn, Atosa, Spring1, Rnft2, Top3a, Smcr8, Ndufs7,
Mettl26, Gpr176, Gm3667, Washc5, Nsmce2, Gabarap, Gm10406, Sde2, Prss38, Armc9, H2bc24, H2bc23, H2ac24, H2ac23, Mynn, Mien1, Taf1c, 6430548M08Rik, Smarca5, Mrps18c, Helq, H4f16, Comtd1, Trmt10a, Mttp,
Slc25a46, Arhgap12, H3c6, Kdr
